Set: GOBP_REGULATION_OF_POSITIVE_CHEMOTAXIS
Species: Homo sapiens
Database: MSigDB 2026.2.Hs, GO biological process
Description: regulation of positive chemotaxis
Exact source: GO:0050926

Members (23):
- VEGFC (vascular endothelial growth factor C)
- S1PR1 (sphingosine-1-phosphate receptor 1)
- SCG2 (secretogranin II)
- IL16 (interleukin 16)
- KDR (kinase insert domain receptor)
- F2RL1 (F2R like trypsin receptor 1)
- VEGFB (vascular endothelial growth factor B)
- SMAD3 (SMAD family member 3)
- NTF3 (neurotrophin 3)
- VEGFD (vascular endothelial growth factor D)
- F3 (coagulation factor III, tissue factor)
- ITGA2 (integrin subunit alpha 2)
- CDH13 (cadherin 13)
- F7 (coagulation factor VII)
- PGF (placental growth factor)
- AZU1 (azurocidin 1)
- VEGFA (vascular endothelial growth factor A)
- NTRK3 (neurotrophic receptor tyrosine kinase 3)
- CREB3 (cAMP responsive element binding protein 3)
- CXCL12 (C-X-C motif chemokine ligand 12)
- ANGPT2 (angiopoietin 2)
- CXCL8 (C-X-C motif chemokine ligand 8)
- CASR (calcium sensing receptor)
